Organism: Homo sapiens
Source: ChEA3 tissue library, osteoblast
Content: genes co-expressed with the factor in samples of this tissue

Co-expressed genes (300):
RPS6KA4, MESP2, RP11-424C20.2, CDCA4, TAGLN3, DCAF15, PROB1, PKMYT1, TELO2, HAUS5, SF3A2, GRB7, ACD, HMGA1, PFN1, MAMSTR, ZNF296, CD274, HMGA1P1, LAP3P2, VGF, GPR4, HNRNPAB, DNMT1, CDC25A,
DOCK2, CFAP95, RBM42, PPP5C, ELAVL1, CAMK1G, RANGAP1, MCM7, SUV39H1, IER2, EPN1, FAM110A, RP11-234B24.6, NT5C3AP1, MCM4, POLD1, HASPIN, MCM5, MYD88, MT1M, PTBP1, GRWD1, WDR76, PCBP1, EIF4A1P4,
EFHD2, PPP1R2C, HBZP1, EHD4, GAL, UBE2SP1, SPHKAP, TRIM28, UHRF1, KLF16, CDCA7, CDK2, RPL23AP97, SRSF2, NFYC, ADRA1D, PRKAR2B, TAFA3, PFAS, KHSRP, HSPA9P1, SLC35F3, SMARCB1, NOC4L, PGAM5,
RNPS1, IFRD2, SF3B4, TFAP2A, C2orf69P2, CHCHD3P2, HSPD1P15, KB-1090H4.2, NUP85, ABHD17AP9, AVP, CASP3P1, CBX1P4, CTD-2533G20.1, MIMS3P, HNRNPA1P2, HNRNPCL4, LCE2B, NDUFB11P1, OR10G5P, PRR13P4, RP1-232L24.2, RP11-170N16.1, RP11-434D2.11, RP11-583F24.6,
RP11-598O12.1, RP5-984P4.1, RPL12P48, RPL21P47, RPL30P10, RPL35AP15, RPS26P56, SAPCD2P2, TMEM161BP1, TRBV11-3, ZNF92P2, LINC00265-3P, PSPC1P2, REN, RECQL4, LRRC38, TMEM201, IVL, EIF4EP3, TRIM14, TRIM51JP, KRTAP4-12, SLX1B, OXCT2, AC096579.13,
U2AF2, DNAJA3, CTC-432M15.3, RPSAP19, RP11-451F20.1, DYNLL1P6, RP11-262M14.2, GINS1, WTAPP1, MCMBP, ORC1, TGFA, KRT8P11, NRGN, GOT2P2, PLEK2, TFDP1, DLL4, EIF4A3, CSK, NUP62, DRAP1, FANCE, PSD4, TOE1,
BOP1, CLDN4, MCM3, KIF4B, CCDC86, TRAT1, CPXCR1, HMGB1P42, AD000091.3, KRT19P1, PAQR4, POLA2, SFN, KYNUP1, MMP1, SNRPGP2, HMGB1P10, KRT8P18, LIG1, RPL12P26, CDC45, CRISP3, MTND1P35, RP11-333A23.2, RAP1GAP2,
MEMO1P3, RP11-18B16.1, SLBP, RP11-64K7.1, SMPD4, KB-1396H2.2, CENPO, MBOAT1, TMEM252, SNRNP40, RP11-96L14.7, DAMA-236L13.20, RPS7P4, NOG, HNRNPL, E2F1, NCAPH2, GIPC1, THOP1, PTMA, FRMD3, EEF2KMT, RAB35, GNB1L, RABL6,
NELFB, ATP5PDP1, ALYREF, AC019097.7, CYCSP39, CDCA7L, H2AX, MED22, MCM2, CLDN5, DBN1, RP11-302M6.4, EZR, MAZ, EIF5A, FOSL1, RP11-159J3.1, ATAD3A, CCND3, SUPT16HP1, MAP3K11, MYO19, MT1B, DDX39A, PUF60,
RP11-339A7.1, PTMS, MTFR2, RBM14, NOP56P1, TRIM21, NXT1, RPS26P43, CD2BP2, NLE1, CUL1P1, SZRD1, SHKBP1, KCNAB3, RPSAP17, FJX1, VAT1L, SNRPA, SRSF7, C1QTNF2, DDX54, CHTF18, PSG5, PRPF19, GEMIN4,
TOR4A, TBL3, UCN2, CTD-2574D22.6, FAM86JP, GNB2, ABT1, RAVER1, CLUH, RPSAP53, BORCS8-MEF2B, RP11-466J24.1, EEFSEC, FANCA, FAM167A, PPIAP9, RP1-203P18.1, PRPF4, PSME2P2, MT1X, GTPBP1, SSRP1, CMPK2, RMI2, WDR5,
CLN6, MALL, PRPF31, OR1L3, MTHFD1, GPKOW, LMNB2, CABP7, TSPY5P, ARHGDIA, DTL, TOX2, TBC1D10B, SINHCAFP3, KIFC1, ITPRIPL1, NOC2L, SPINDOC, POTEJ, CGA, RANBP3, PCNAP3, FARSA, SGTA, DAZAP1

Transcription factor: FOXE3 (forkhead box E3)
